Organism: Homo sapiens
Source: CellMarker 2.0
Tissue: Lymph node
Condition: Hodgkin Lymphoma

Marker genes (4):
- CD8A (CD8 subunit alpha): reported as CD8; experiment (PMID 31857391)
- CD4 (CD4 molecule): experiment (PMID 31857391); review (PMID 32703953)
- CD2 (CD2 molecule): review (PMID 32703953)
- CD3: experiment (PMID 31857391, 32381573); review (PMID 32703953)

Cell type: T cell, Lymph node, Hodgkin Lymphoma
Cell Ontology: CL:0000084
Papers: Whole-slide image analysis of the tumor microenvironment identifies low B-cell content as a predictor of adverse outcome in patients with advanced-stage classical Hodgkin lymphoma treated with BEACOPP. Haematologica 2020 (PMID 32381573) | Hodgkin lymphoma. Nature reviews. Disease primers 2020 (PMID 32703953) | Single-Cell Transcriptome Analysis Reveals Disease-Defining T-cell Subsets in the Tumor Microenvironment of Classic Hodgkin Lymphoma. Cancer discovery 2019 (PMID 31857391)
